Transcription factor: MSANTD3 (Myb/SANT DNA binding domain containing 3)
Species: Homo sapiens
Database: ChEA3 tissue library, cervix
Content: genes co-expressed with the factor in samples of this tissue

Co-expressed genes (300):
PI4K2B, CORO1C, CHMP2B, UAP1, SQOR, NAA20, ANXA1, HTR7, ABI1, INHBA, TFPI2, CDC42, VEGFC, MTMR6, DCK, CYP2J2, PALM2AKAP2, CPNE3, ARL6, EVA1A, INSYN2B, RAB22A, PTPN12, PTBP3, EXOC5,
B3GNT5, MAP4K4, SRP54, STEAP1, FAM3C2P, C18orf54, PSMC1, PDCD1LG2, UBE2F, CGGBP1, DENR, ZNF518B, HERC3, ALCAM, TBX18, UBAP1, ARL4C, ACTR3, SCOC, BNC1, CASP3, PCNPP3, COPS8, ANXA2, ZBED2,
RPSAP52, CAMK2N1, PPP4R4, BMAL2, RPL7AP28, BTBD10, PTPN1, OSBPL8, BEX1, SELENOT, RGS20, SLC26A7, CAV2, ACTR10, STEAP1B, CYP24A1, MMP1, ELK3, C14orf39, GPR87, MAJIN, FGF5, RP11-402P6.12, GALNT3, ZNF670,
ADGRF4, MOB3B, YWHAZ, RBM46, FAM3C, ITGB6, PAK2, COL22A1, IFIT5, PCNP, ELOVL4, RPL29P19, PPP1R14C, CAP1, RBM11, ARB2BP, ZNF878, NHLRC1, SYPL1, AP3S1, CXCL1, APCDD1L, NEK11, GSTO1, PRNP,
BEX2, SERPINB7, EFNB2, LAMC2, SLFN13, LNX2, ARF6, C1orf116, AIDA, SOX30, S100A2, MATN3, TEX30, TRNP1, WIF1, DCBLD2, NET1, EMB, NAA50, CAV1, NTM, MREG, SH2D5, FBXL21P, KDF1,
IFT52, RAB38, BIK, RP11-478C6.6, TMCC3, F3, AD000091.3, SLFN5, PAFAH1B2, RPS26P4, TMEM230, CGB8, DUSP10, CHMP3, MBOAT2, MOCS2, DSTN, HSPE1P3, CNIH1, RALB, HSF2BP, PITPNB, B3GNT2, SPIN1, STK17A,
RABL3, RSPO4, IRF6, CDC50B, UBE2D3, MANEA, ADH5, NT5E, PFN2, SDC4, MLF1, ARSI, SLC66A1LP, LRRC8C, ZNF92, CDH3, TGFA, SNAI2, S100A14, LYPLA1, S100A10, CAPZA1, MAPRE1, NRAS, FLRT3,
BCAP29, CDK15, TPM3, ESM1, GCK, CLTRN, ELAVL2, GUCY1B1, ENOPH1, CPNE4, RBM18, MAGEE1, RAG1, PLPPR5, ACTR2, CYGB, EDARADD, B4GALT5, TUBAL3, YWHAE, EIF2S1, STAM2, TRAPPC6B, FGFBP1, SERPINB5,
OR2W3, INSIG2, CDHR1, UBA6, BNIP3P17, BTC, RP11-83M16.3, WDFY1, PPIAP9, TMSB10, ZNF625-ZNF20, SNX6, CUL2, YWHAQ, KCNQ5, ERH, ITCH, ALDH1A3, PSMC6, AL109923.1, KRTAP2-3, ZNF560, GPR19, GS1-44D20.1, BNIP3P4,
KLF7, DYNC1I2, UBE2R2, CTSV, PREP, ITGB1BP1, FUT8, PTGES3, VBP1, ACTBL2, ATG5, ARHGEF35, FKBP1A, RMI1, NDFIP2, VSTM2L, PTHLH, TDRD7, COL17A1, ARCN1, TRAM1L1, GABRA5, BMS1P15, FASTKD2, GOLGA5,
QRFPR, PNLIPRP3, NAA30, GCNT1, RP11-85G20.2, HMGN2P31, GOLT1A, OCIAD2, HCG4, ISY1-RAB43, GINS1, LAMA3, ZNF658, RB1, INPP4B, KPNA3, ZNF93, FDX1P1, PAQR3, DCUN1D1, STK24P1, TNFRSF6B, PLAA, ALKBH8, SSR3,
RAB7A, TJP2, TWSG1, RBBP8, EMP1, CAB39, AC087762.1, CISD2, ANKRD20A10P, FAM111A, PCDHAC1, TP63, GPR180, TOPORS, NEDD1, EHF, BMS1P13, ASIC2, PTMA, CTB-60B18.15, AC097711.1, ZNF879, TBC1D23, LHX1, CGB2
